TANDUTINIB
Homo sapiens, Probes & Drugs

Targets (48):
- ABL1 (ABL proto-oncogene 1, non-receptor tyrosine kinase): biochemical pActivity 5.15
- ACVR1 (activin A receptor type 1): biochemical pActivity 5.6
- AURKB (aurora kinase B): biochemical pActivity 5.77
- AURKC (aurora kinase C): biochemical pActivity 5.8
- AXL (AXL receptor tyrosine kinase): biochemical pActivity 5.2
- CDK16 (cyclin dependent kinase 16): biochemical pActivity 5.22
- CDK7 (cyclin dependent kinase 7): biochemical pActivity 5.51
- CDKL2 (cyclin dependent kinase like 2): biochemical pActivity 5.54
- CLK1 (CDC like kinase 1): biochemical pActivity 6.2
- CLK2 (CDC like kinase 2): biochemical pActivity 5.46
- CLK3 (CDC like kinase 3): biochemical pActivity 5.12
- CLK4 (CDC like kinase 4): biochemical pActivity 5.8
- CSF1R (colony stimulating factor 1 receptor): biochemical pActivity 8.31; cellular pActivity 5.46
- DDR1 (discoidin domain receptor tyrosine kinase 1): biochemical pActivity 5.85
- DDR2 (discoidin domain receptor tyrosine kinase 2): biochemical pActivity 6.92
- EGFR (epidermal growth factor receptor): biochemical pActivity 6.46
- EPHB6 (EPH receptor B6): biochemical pActivity 5.89
- FARSB (phenylalanyl-tRNA synthetase subunit beta): biochemical pActivity 8.22
- FGFR1 (fibroblast growth factor receptor 1): biochemical pActivity 6.77
- FGFR2 (fibroblast growth factor receptor 2): biochemical pActivity 6.77
- FGFR3 (fibroblast growth factor receptor 3): biochemical pActivity 6.77
- FGFR4 (fibroblast growth factor receptor 4): biochemical pActivity 6.77
- FLT1 (fms related receptor tyrosine kinase 1): biochemical pActivity 5.51
- FLT3 (fms related receptor tyrosine kinase 3): inhibitor; biochemical pActivity 6.85; cellular pActivity 6.72; drug target
- FLT4 (fms related receptor tyrosine kinase 4): biochemical pActivity 5.32
- GAK (cyclin G associated kinase): biochemical pActivity 5.43
- HIPK4 (homeodomain interacting protein kinase 4): biochemical pActivity 6.01
- IRAK1 (interleukin 1 receptor associated kinase 1): biochemical pActivity 5.57
- IRAK3 (interleukin 1 receptor associated kinase 3): biochemical pActivity 6.14
- ITK (IL2 inducible T cell kinase): biochemical pActivity 5.9
- KDR (kinase insert domain receptor): biochemical pActivity 5.68
- KIT (KIT proto-oncogene, receptor tyrosine kinase): biochemical pActivity 7.58; cellular pActivity 5.88
- LCK (LCK proto-oncogene, Src family tyrosine kinase): biochemical pActivity 5.14
- MAP2K5 (mitogen-activated protein kinase kinase 5): biochemical pActivity 5.51
- MAP3K19 (mitogen-activated protein kinase kinase kinase 19): biochemical pActivity 5.23
- MAP4K5 (mitogen-activated protein kinase kinase kinase kinase 5): biochemical pActivity 6.11
- MERTK (MER proto-oncogene, tyrosine kinase): biochemical pActivity 5.46
- NTRK1 (neurotrophic receptor tyrosine kinase 1): biochemical pActivity 6.35
- NTRK2 (neurotrophic receptor tyrosine kinase 2): biochemical pActivity 6.13
- NTRK3 (neurotrophic receptor tyrosine kinase 3): biochemical pActivity 5.7
- PDGFD (platelet derived growth factor D): inhibitor
- PDGFRA (platelet derived growth factor receptor alpha): biochemical pActivity 8.62
- PDGFRB (platelet derived growth factor receptor beta): biochemical pActivity 8.11; cellular pActivity 7.07
- PLK4 (polo like kinase 4): biochemical pActivity 5.12
- SEPTIN9 (septin 9): biochemical pActivity 8.0
- SLK (STE20 like kinase): biochemical pActivity 5.38
- SRC (SRC proto-oncogene, non-receptor tyrosine kinase): biochemical pActivity 4.77
- STK10 (serine/threonine kinase 10): biochemical pActivity 5.02
